Compound: EDARAVONE
Species: Homo sapiens
Database: Probes & Drugs

Targets (18):
- MEN1 (menin 1): biochemical pActivity 4.43
- CHRM1 (cholinergic receptor muscarinic 1): biochemical pActivity 4.67
- DRD3 (dopamine receptor D3): biochemical pActivity 4.96
- RORC (RAR related orphan receptor C): biochemical pActivity 4.75
- TSHR (thyroid stimulating hormone receptor): biochemical pActivity 4.4
- DNAB: biochemical pActivity 5.52
- CYP3A4 (cytochrome P450 family 3 subfamily A member 4): biochemical pActivity 4.7
- CYP1A2 (cytochrome P450 family 1 subfamily A member 2): biochemical pActivity 4.9
- RAD51 (RAD51 recombinase): biochemical pActivity 5.53
- PTGS1 (prostaglandin-endoperoxide synthase 1): biochemical pActivity 4.9
- ALOX15 (arachidonate 15-lipoxygenase): biochemical pActivity 4.47
- CHRM2 (cholinergic receptor muscarinic 2): biochemical pActivity 4.58
- ALDH1A1 (aldehyde dehydrogenase 1 family member A1): biochemical pActivity 5.3
- LEF: biochemical pActivity 8.8
- GAA (alpha glucosidase): biochemical pActivity 4.4
- KDM4E (lysine demethylase 4E): biochemical pActivity 5.7
- KMT2A (lysine methyltransferase 2A): biochemical pActivity 4.43
- MAPT (microtubule associated protein tau): biochemical pActivity 5.45
